Set: chr4A2
Species: Mus musculus
Database: MSigDB 2026.2.Mm, positional gene sets
Description: Ensembl 102 genes in cytogenetic band chr4A2. Note: This mapping was done with Ensembl 102 as Ensembl switched to GRCm39 with Ensembl 103 which does not as yet have cytogenetic band mappings available as of Ensembl 109.
Exact source: Ensembl 102 mouse gene annotation on the GRCm38.p6 reference chromosomes only.

Members (26):
Calb1, Decr1, Gm11837, Gm11844, Gm11848, Gm11849, Gm11850, Gm11855, Gm11857, Gm11858, Gm11862, Gm11864, Gm11865, Gm11869, Gm11870, Gm22092, Gm23975, Gm24317, Gm26148, Mir6400, Nbn, Necab1, Osgin2, Parail, Ripk2,
Tmem64
